SM3R.aaa
Caenorhabditis elegans, Alliance of Genome Resources curated wild-type expression

post-embryonic cell of pedigree SM3R.aaa

Identifier: WBbt:0007348
Parent terms: is a post-embryonic cell

Genes expressed here (1):
- dig-1 (Mesocentin): (Nematoda Life Stage, in situ reporter) PMID:16887823
